Organism: Mus musculus
Source: Mouse Genome Informatics, Mammalian Phenotype annotations of single-gene genotypes

Genes whose perturbation gives this phenotype (68):
- Gabra5 (gamma-aminobutyric acid type A receptor subunit alpha 5): Gabra5<tm1Twr>/Gabra5<tm1Twr> PMID:12097508
- Chrna4 (cholinergic receptor, nicotinic, alpha polypeptide 4): Chrna4<tm1Jbou>/Chrna4<+> PMID:17146052
- Rims1 (regulating synaptic membrane exocytosis 1): Rims1<tm1Sud>/Rims1<tm1Sud> PMID:19074017; Rims1<tm3.1Sud>/Rims1<tm3.1Sud> PMID:19074017
- Nlgn3 (neuroligin 3): Nlgn3<tm1Sud>/Y PMID:17823315
- Cacna1a (calcium channel, voltage-dependent, P/Q type, alpha 1A subunit): Cacna1a<tm1.2Sher>/Cacna1a<tm1.2Sher> PMID:21411672
- Syn1 (synapsin I): Syn1<tm1Noh>/Syn1<tm1Noh> PMID:10352020
- Nova2 (NOVA alternative splicing regulator 2): Nova2<tm1Rbd>/Nova2<tm1Rbd> PMID:16213216
- Dagla (diacylglycerol lipase, alpha): Dagla<tm1Pado>/Dagla<tm1Pado> PMID:20147530; Dagla<tm1.1Kano>/Dagla<tm1.1Kano> PMID:20159446
- Cbln1os (cerebellin 1 precursor protein opposite strand): Cbln1os<em1Xis>/Cbln1os<em1Xis> PMID:33762741
- Camk4 (calcium/calmodulin-dependent protein kinase IV): Camk4<tm1Tch>/Camk4<tm1Tch> PMID:16630062
- Glra2 (glycine receptor, alpha 2 subunit): Glra2<tm1Lex>/Glra2<tm1Lex> PMID:17920294
- Eif4ebp2 (eukaryotic translation initiation factor 4E binding protein 2): Eif4ebp2<tm1Klan>/Eif4ebp2<tm1Klan> PMID:23172145
- Nbea (neurobeachin): Nbea<Gt(RRK418)Byg>/Nbea<Gt(RRK418)Byg> PMID:19723784
- Cacna1b (calcium channel, voltage-dependent, N type, alpha 1B subunit): Cacna1b<tm1Hssh>/Cacna1b<tm1Hssh> PMID:19004821
- Prnp (prion protein): Prnp<tm1Cwe>/Prnp<tm1Cwe> PMID:8035877
- Vps54 (VPS54 GARP complex subunit): Vps54<wr>/Vps54<wr> PMID:20643756
- Dcx (doublecortin): Dcx<tm1Caw>/Y PMID:19342486
- Slc6a5 (solute carrier family 6 (neurotransmitter transporter, glycine), member 5): Slc6a5<tm1Betz>/Slc6a5<tm1Betz> PMID:14622583
- Chrna2 (cholinergic receptor nicotinic alpha 2 subunit): Chrna2<tm1Jbou>/Chrna2<tm1Jbou> PMID:17466021
- Nrxn2 (neurexin II): Nrxn2<tm3Sud>/Nrxn2<tm3Sud>
- Cntnap4 (contactin associated protein-like 4): Cntnap4<tm1Pele>/Cntnap4<tm1Pele> PMID:24870235
- Cspg5 (chondroitin sulfate proteoglycan 5): Cspg5<tm1Fgr>/Cspg5<tm1Fgr> PMID:15848802
- Slc6a9 (solute carrier family 6 (neurotransmitter transporter, glycine), member 9): Slc6a9<tm1Betz>/Slc6a9<tm1Betz> PMID:14622582
- Lhx6 (LIM homeobox protein 6): Lhx6<tm2Vpa>/Lhx6<tm2Vpa> PMID:22710612
- Ptgs2 (prostaglandin-endoperoxide synthase 2): Ptgs2<tm1Unc>/Ptgs2<tm1Unc> PMID:18355636
- Bex3 (brain expressed X-linked 3): Bex3<em1Jjcar>/Bex3<em1Jjcar> PMID:33100228
- Chrna9 (cholinergic receptor, nicotinic, alpha polypeptide 9): Chrna9<tm1Elgo>/Chrna9<tm1Elgo> PMID:19166271
- Kcna1 (potassium voltage-gated channel, shaker-related subfamily, member 1): Kcna1<tm1Jmay>/Kcna1<+> PMID:12612586
- Gabrd (gamma-aminobutyric acid (GABA) A receptor, subunit delta): Gabrd<tm1Geh>/Gabrd<tm1Geh> PMID:10536021
- Pip5k1c (phosphatidylinositol-4-phosphate 5-kinase, type 1 gamma): Pip5k1c<tm1Pdc>/Pip5k1c<tm1Pdc> PMID:15386003
- Gabra1 (gamma-aminobutyric acid type A receptor subunit alpha 1): Gabra1<tm2.1Geh>/Gabra1<+> PMID:15660664; Gabra1<tm1.1Geh>/Gabra1<tm1.1Geh> PMID:11312285
- Cnr1 (cannabinoid receptor 1): Cnr1<tm1Map>/Cnr1<tm1Map> PMID:11734603
- Cc2d1a (coiled-coil and C2 domain containing 1A): Cc2d1a<tm1Zjc>/Cc2d1a<tm1Zjc> PMID:21273312
- Arhgef9 (CDC42 guanine nucleotide exchange factor 9): Arhgef9<tm1.1Betz>/Y PMID:17690689
- Gabbr1 (gamma-aminobutyric acid type B receptor subunit 1): Gabbr1<tm1Bet>/Gabbr1<tm1Bet> PMID:11498050; Gabbr1<tm4Bet>/Gabbr1<tm4Bet> PMID:16701209
- Syt2 (synaptotagmin II): Syt2<tm1Sud>/Syt2<tm1Sud> PMID:17192432
- Slc6a1 (solute carrier family 6 (neurotransmitter transporter, GABA), member 1): Slc6a1<tm1Lst>/Slc6a1<tm1Lst> PMID:12815026
- Gabrg2 (gamma-aminobutyric acid type A receptor, subunit gamma 2): Gabrg2<tm1Spet>/Gabrg2<+> PMID:17947380; Gabrg2<tm1.1(Gabrg2)Wwis>/Gabrg2<tm1.1(Gabrg2)Wwis> PMID:23457547
- Slc32a1 (solute carrier family 32 (GABA vesicular transporter), member 1): Slc32a1<tm1Bros>/Slc32a1<tm1Bros> PMID:16701208; Slc32a1<tm2(cre)Lowl>/Slc32a1<tm2(cre)Lowl> PMID:32954490
- Syt1 (synaptotagmin I): Syt1<tm1Sud>/Syt1<tm1Sud> PMID:17521570
- Gpr88 (G-protein coupled receptor 88): Gpr88<tm1.1(cre/GFP)Rpa>/Gpr88<tm1.1(cre/GFP)Rpa> PMID:23064379
- C1qa (complement component 1, q subcomponent, alpha polypeptide): C1qa<tm1Mjw>/C1qa<tm1Mjw> PMID:20375278
- Slc6a3 (solute carrier family 6 (neurotransmitter transporter, dopamine), member 3): Slc6a3<tm1Hhg>/Slc6a3<tm1Hhg> PMID:22034972; Slc6a3<tm1Rbl>/Slc6a3<tm1Rbl> PMID:25331903
- Gpr37 (G protein-coupled receptor 37): Gpr37<tm1.1Ryot>/Gpr37<tm1.1Ryot> PMID:17889953
- Zdhhc7 (zinc finger, DHHC domain containing 7): Zdhhc7<tm1.1Wqz>/Zdhhc7<tm1.1Wqz> PMID:31183559
- Chrm1 (cholinergic receptor, muscarinic 1, CNS): Chrm1<tm1Kano>/Chrm1<tm1Kano> PMID:12859343
- Il1rapl1 (interleukin 1 receptor accessory protein-like 1): Il1rapl1<tm1.1Hesk>/Il1rapl1<tm1.1Hesk> PMID:19811529; Il1rapl1<tm1.1Hesk>/Y PMID:19811529
- Dlx6os1 (distal-less homeobox 6, opposite strand 1): Dlx6os1<tm1.1Jhdk>/Dlx6os1<tm1.1Jhdk> PMID:19620975
- Gabra4 (gamma-aminobutyric acid type A receptor subunit alpha 4): Gabra4<tm1.1Geh>/Gabra4<tm1.1Geh> PMID:17005728
- Baiap3 (BAI1-associated protein 3): Baiap3<tm1Smwk>/Baiap3<tm1Smwk> PMID:23698091
- Syn3 (synapsin III): Syn3<tm1Pggd>/Syn3<tm1Pggd> PMID:12040043
- Erc2 (ELKS/RAB6-interacting/CAST family member 2): Erc2<tm1.1Sud>/Erc2<tm1.1Sud>; Erc2<tm1.1Sud>/Erc2<tm1.1Sud> PMID:19874790
- Chrm3 (cholinergic receptor, muscarinic 3, cardiac): Chrm3<tm1Mmt>/Chrm3<tm1Mmt> PMID:12859343
- Lepr (leptin receptor): Lepr<tm1.2Chua>/Lepr<tm1.2Chua> PMID:21745644
- Dnm1 (dynamin 1): Dnm1<tm1Pdc>/Dnm1<tm1Pdc> PMID:17463283
- Glra3 (glycine receptor, alpha 3 subunit): Glra3<tm1.1Umu>/Glra3<tm1.1Umu> PMID:17920294
- Bdnf (brain derived neurotrophic factor): Bdnf<tm1Bail>/Bdnf<tm1Bail> PMID:19293383
- Kcna2 (potassium voltage-gated channel, shaker-related subfamily, member 2): Kcna2<Pgu>/Kcna2<Pgu> PMID:20696761; Kcna2<Pgu>/Kcna2<+> PMID:20696761
- Fgf13 (fibroblast growth factor 13): Fgf13<tm1Jom>/Fgf13<+> PMID:26063919
- Snap91 (synaptosomal-associated protein 91): Snap91<tm1.1Tmar>/Snap91<tm1.1Tmar> PMID:26412491
- Tyrobp (TYRO protein tyrosine kinase binding protein): Tyrobp<tm1Ttk>/Tyrobp<tm1Ttk> PMID:12569157
- Glra1 (glycine receptor, alpha 1 subunit): Glra1<tm1Betz>/Glra1<tm1Betz> PMID:17114051; Glra1<m1Cpai>/Glra1<m1Cpai> PMID:28724750
- Doc2b (double C2, beta): Doc2b<tm1Aljg>/Doc2b<tm1Aljg> PMID:20150444
- Gabbr2 (gamma-aminobutyric acid type B receptor subunit 2): Gabbr2<tm1Bet>/Gabbr2<tm1Bet> PMID:15240800; Gabbr2<tm1Arca>/Gabbr2<tm1Arca> PMID:15451409
- Pacsin1 (protein kinase C and casein kinase substrate in neurons 1): Pacsin1<tm1.1Bqu>/Pacsin1<tm1.1Bqu> PMID:21926968
- Prrt2 (proline-rich transmembrane protein 2): Prrt2<tm1a(KOMP)Wtsi>/Prrt2<tm1a(KOMP)Wtsi> PMID:28007585
- Grik1 (glutamate receptor, ionotropic, kainate 1): Grik1<tm1Sfh>/Grik1<tm1Sfh> PMID:11144357
- Sv2a (synaptic vesicle glycoprotein 2a): Sv2a<tm1Baj>/Sv2a<tm1Baj> PMID:10611374

Phenotype: abnormal inhibitory postsynaptic currents
defect in the size or duration of currents detected in postsynaptic cells when an inhibitory impulse arrives at the synapse causing hyperpolarization
Identifier: MP:0002945
Synonyms: abnormal inhibitory post-synaptic currents; abnormal IPSCs
Parent terms: is a abnormal CNS synaptic transmission
